# P-type calcium transporter activity

Organism: Xenopus tropicalis
Source: Gene Ontology annotations
Aspect: molecular function
Evidence codes: IBA biological aspect of ancestor; IEA electronic annotation

Enables the transfer of a solute or solutes from one side of a membrane to the other according to the reaction: ATP + H2O + Ca2+(in) = ADP + phosphate + Ca2+(out).

Genes annotated directly (2):
- atp2b4 (ATPase plasma membrane Ca2+ transporting 4): enables, IEA
- LOC100488346: enables, IBA

Genes annotated directly: enables, IEA; IBA (8):
- atp2a1 (ATPase, Ca++ transporting, cardiac muscle, fast twitch 1)
- atp2a2 (ATPase, Ca++ transporting, cardiac muscle, slow twitch 2)
- atp2a3 (ATPase sarcoplasmic/endoplasmic reticulum Ca2+ transporting 3)
- atp2b1 (ATPase, Ca++ transporting, plasma membrane 1)
- atp2b2 (ATPase plasma membrane Ca2+ transporting 2)
- atp2b3 (ATPase, Ca++ transporting, plasma membrane 3)
- atp2c1 (ATPase, Ca++ transporting, type 2C, member 1)
- atp2c2 (ATPase, Ca++ transporting, type 2C, member 2)

Identifier: GO:0005388
Synonyms: ATP-dependent calcium transmembrane transporter activity; calcium transmembrane transporter activity, phosphorylative mechanism; calcium transporting ATPase activity; calcium-transporting ATPase activity
Parent terms: is a calcium ion transmembrane transporter activity; is a P-type ion transporter activity; is a ATPase-coupled monoatomic cation transmembrane transporter activity
